Gene list: frizzled binding (GO:0005109)
Species: Caenorhabditis elegans
Database: WormEnrichr library GO Molecular Function GeneRIF
Set type: genes linked to the term through PubMed papers that mention both

Genes (11):
lin-17, dsh-2, sys-1, unc-5, apr-1, pop-1, mom-5, ced-10, lin-18, gsk-3, tcl-2
